TG(14:1(9Z)/20:5(5Z,8Z,11Z,14Z,17Z)/18:1(11Z))
Homo sapiens, Harmonizome dataset HMDB Metabolites of Enzymes

Link: http://www.hmdb.ca/metabolites/HMDB48324
Set type: metabolite
Association: protein-metabolite associations by manual literature curation
Measurement: association by literature curation

Genes (34):
- APOA1 (apolipoprotein A1)
- APOA4 (apolipoprotein A4)
- APOA5 (apolipoprotein A5)
- APOB (apolipoprotein B)
- APOC3 (apolipoprotein C3)
- APOE (apolipoprotein E)
- CD36 (CD36 molecule (CD36 blood group))
- CEL (carboxyl ester lipase)
- CES1 (carboxylesterase 1)
- CETP (cholesteryl ester transfer protein)
- CPT1A (carnitine palmitoyltransferase 1A)
- CPT1B (carnitine palmitoyltransferase 1B)
- CPT2 (carnitine palmitoyltransferase 2)
- DGAT1 (diacylglycerol O-acyltransferase 1)
- DGAT2 (diacylglycerol O-acyltransferase 2)
- LIPA (lipase A, lysosomal acid type)
- LIPC (lipase C, hepatic type)
- LIPE (lipase E, hormone sensitive type)
- LIPF (lipase F, gastric type)
- LIPG (lipase G, endothelial type)
- LPL (lipoprotein lipase)
- MGLL (monoglyceride lipase)
- MOGAT1 (monoacylglycerol O-acyltransferase 1)
- MOGAT2 (monoacylglycerol O-acyltransferase 2)
- MOGAT3 (monoacylglycerol O-acyltransferase 3)
- MTTP (microsomal triglyceride transfer protein)
- P4HB (prolyl 4-hydroxylase subunit beta)
- PLB1 (phospholipase B1)
- PNLIP (pancreatic lipase)
- PNLIPRP1 (pancreatic lipase related protein 1)
- PNLIPRP2 (pancreatic lipase related protein 2 (gene/pseudogene))
- PNPLA3 (patatin like domain 3, 1-acylglycerol-3-phosphate O-acyltransferase)
- PNPLA4 (patatin like domain 4, phospholipase and triacylglycerol lipase)
- SLC27A1 (solute carrier family 27 member 1)
